Organism: Mus musculus
Source: RegNetwork

Targets (11):
Hdac1, Hdac2, Hhex, Hnf4a, Ins1, Ins2, Meis1, Mnx1, Nkx6-1, Nr5a2, Pcif1

Regulator: Pdx1 (pancreatic and duodenal homeobox 1)
